Organism: Mus musculus
Source: miEAA, miRBase Seed family mature

microRNAs (1):
- mmu-miR-1231-3p

microRNA set: GCCCUGU
